# regulation of type I interferon-mediated signaling pathway

Organism: Gallus gallus
Source: Gene Ontology annotations
Aspect: biological process
Evidence codes: IBA biological aspect of ancestor

Any process that modulates the rate, frequency or extent of a type I interferon-mediated signaling pathway.

Genes annotated directly (1):
- CDC37 (cell division cycle 37): involved in, IBA

Further genes annotated to more specific terms (19):
CNOT7, PTPN2, RNF5, METTL3, EIF4E2, CACTIN, UBE2K, FADD, TMEM173, IKBKE, YTHDF2, STAT2, TTLL12, NLRC5, RBM47, YTHDF3, SAMHD1, GIGYF2, MUL1

Identifier: GO:0060338
Synonyms: regulation of type I interferon-mediated signalling pathway
Parent terms: is a regulation of cytokine-mediated signaling pathway; is a regulation of innate immune response
Regulates: regulates type I interferon-mediated signaling pathway
Child terms with annotated genes: negative regulation of type I interferon-mediated signaling pathway (13); positive regulation of type I interferon-mediated signaling pathway (7)
